# GO0010390 histone monoubiquitination

Organism: Mus musculus
Source: miEAA, miRWalk GO mature

microRNAs (3):
- mmu-miR-136-5p
- mmu-miR-15a-5p
- mmu-miR-9-5p
